microRNA set: endothelial cell development (GO:0001885)
Species: Mus musculus
Database: miEAA, GO Annotations indirect mature

microRNAs (5):
- mmu-miR-15a-5p
- mmu-miR-17-5p
- mmu-miR-19b-3p
- mmu-miR-301b-3p
- mmu-miR-324-3p
